Organism: Homo sapiens
Source: Enrichr library Virus-Host PPI P-HIPSTer 2020
Set type: human proteins that interact, or are predicted to interact, with a virus or viral protein
Resource: http://phipster.org/

Genes (15):
- ATM (ATM serine/threonine kinase)
- BRCA1 (BRCA1 DNA repair associated)
- CSNK2A1 (casein kinase 2 alpha 1)
- GRB2 (growth factor receptor bound protein 2)
- SFN (stratifin)
- SRC (SRC proto-oncogene, non-receptor tyrosine kinase)
- STAT1 (signal transducer and activator of transcription 1)
- STAT3 (signal transducer and activator of transcription 3)
- TRIB3 (tribbles pseudokinase 3)
- YWHAB (tyrosine 3-monooxygenase/tryptophan 5-monooxygenase activation protein beta)
- YWHAE (tyrosine 3-monooxygenase/tryptophan 5-monooxygenase activation protein epsilon)
- YWHAG (tyrosine 3-monooxygenase/tryptophan 5-monooxygenase activation protein gamma)
- YWHAH (tyrosine 3-monooxygenase/tryptophan 5-monooxygenase activation protein eta)
- YWHAQ (tyrosine 3-monooxygenase/tryptophan 5-monooxygenase activation protein theta)
- YWHAZ (tyrosine 3-monooxygenase/tryptophan 5-monooxygenase activation protein zeta)

Gene set: Human coronavirus OC43 nucleocapsid protein
